copper chaperone activity
Mus musculus, Gene Ontology annotations

Directly binding to and delivering copper ions to a target protein.

Identifier: GO:0016531
Synonyms: copper carrier activity
Parent terms: is a metallochaperone activity
Child terms with annotated genes: superoxide dismutase copper chaperone activity (3)
Aspect: molecular function
Evidence codes: IBA biological aspect of ancestor; IEA electronic annotation; ISO sequence orthology; ISS sequence or structural similarity

Genes annotated directly (4):
- Cox17 (cytochrome c oxidase assembly protein 17, copper chaperone): enables, IEA; ISS; IBA; ISO
- Cox11 (cytochrome c oxidase assembly protein 11, copper chaperone): enables, ISS
- Sco2 (SCO2 cytochrome c oxidase assembly protein): enables, IEA
- Atox1 (antioxidant 1 copper chaperone): enables, IBA; IEA; ISO

Further genes annotated to more specific terms (3):
Atp7a Ccs Park7
